GO term: cytosolic tRNA wobble base thiouridylase complex
Species: Schizosaccharomyces pombe
Database: Gene Ontology annotations
Description: A complex of two proteins involved in the thiolation of uridine 34 (U34) of tRNAs decoding two-family box triplets.
Identifier: GO:0002144
Parent terms: is a intracellular protein-containing complex; is a sulfurtransferase complex
Aspect: cellular component
Evidence codes: IBA biological aspect of ancestor; IPI physical interaction

Genes annotated directly (2):
- ctu1 (cytosolic thiouridylase subunit Ctu1): part of, IPI PMID:18391219; IPI with ctu2 PMID:18391219; IBA
- ctu2 (cytosolic thiouridylase subunit Ctu2): part of, IPI PMID:18391219; IPI with ctu1 PMID:18391219
